# Insulin-Like Growth Factor I Deficiency

Organism: Homo sapiens
Source: DisGeNET, all sources
Class: Disease or Syndrome

Score 0.3 or more (1):
- IGF1 (insulin like growth factor 1)

Score 0.1 to 0.3 (2):
GH1, LINC02456

Score below 0.1, mostly text-mined (25):
GHR STAT5B IGFALS IGFBP3 AGT APP CNTF DEFB4A GHRH GHRHR PROP1 PTEN RET STAT1 SERPINA7 TWIST1 KDM6A VEGFA MANF DESI1 DEFB103B XYLT1 SLC35G1 DEFB103A DEFB4B

UMLS: C1837475
